Organism: Homo sapiens
Source: ChEA3 tissue library, endocrine glands
Content: genes co-expressed with the factor in samples of this tissue

Co-expressed genes (300):
ACVR1, PLEKHO2, AGER, SYNPR, DUSP1, ATF3, LTBP4, ZBED2, FOXA2, CLIC5, LITAF, PRKCZ, MAT2A, CSRNP1, GPRC5A, GRAMD2B, OLFML2A, BHLHE41, RARG, CNNM4, FOLR1, GLCCI1, ECRG4, BAIAP2, GRID1,
BCAM, ICAM5, PHF1, CPZ, VSIG2, ERRFI1, APLP2, C1orf116, PLXNB1, EGR1, TSHZ3, CCR3, SPOCK2, CPAMD8, FOS, JUNB, TRIB1, ZHX2, MNMIP1, PER3, SOX9, FOXQ1, VASN, EGR2, VEGFC,
SYT8, PPP1R14C, ALS2CL, JUND, TRAF4, CLDN3, NR4A1, CDR2, SORCS2, SF1, APMAP, SAT1, TPD52, CPE, LY75, TPT1, RPL39P40, IGFBP4, PRDM2, TCERG1L, TOB2, BMP7, MSLN, IGFN1, SMAD7,
ST6GALNAC2, SDC4, CAV2, LTBP3, SKI, NR1D2, ITPRID2, CEACAM6, MYLIP, AC007325.2, GJB6, LAMA1, DUSP5, ZSCAN18, BTG2, HSD17B6, SLCO1C1, DAPK2, ZBTB2, HBEGF, SYS1, ZFP36, ARHGEF17, MPZL2, EMP1,
PPL, CIMAP1C, DTX4, RALY, SLC4A11, CTBP2, ABHD12, SCNN1A, SLPI, ZFP36L2, CD81, F11R, AC016717.1, EPCAM, FCHO2, MARCKSL1, FBN3, MMP28, RP11-693N9.2, PLCXD2, CCN1, SGMS2, MIDN, KRT18, NKX2-1,
SEMA4A, RYK, VPS37B, KIAA1217, KLF2, TDRP, ARL4D, AGRN, ZNF300P1, BCL2L11, PRNP, TES, RP11-478C6.6, GPX3, TMED3, EGR3, BICD1, SNX1, TLE3, SWAP70, FOSB, FMR1, DUSP6, PLS3, PER1,
LGALS3, SSX13P, PLAAT2, TNFRSF11B, LGR6, CYBA, KRT8P26, WFDC2, PCP4, BNIP3P15, EEF1G, DOCK6, TAMALIN, TSPAN4, SPRING1, IGSF8, FUCA1, CPSF7, TMEM243, DAP, ZNF486, RAPGEF3, GALNT18, CLIC3, CRLF1,
MOB2, PAK1, LHFPL1, ANXA1, VAMP1, NT5C2, NPHP4, ARMCX2, AGR3, FAM3C, CPVL, MGAT3, SDC2, ASAH1, TMEM9B, CRY2, PDIA3, AC234582.1, TENT4A, PUM2, CAV1, EVPL, DUSP14, RING1, PRKCI,
JUP, NAB1, EFEMP2, CELSR2, C19orf33, FHIP1B, NLRP1, MXRA8, CCNI, HIRA, NAB2, MUC1, TRIM29, NET1, FAM174B, PKP4, EFNB2, FOXJ1, TRIM22, RNF146, NBL1, RNF224, CHKA, CYTH2, WARS1P1,
RPL26, CRIP2, ALKAL1, DOCK9, COL8A2, CNN2, WDR86, MAML2, PRAG1, CDC25B, LCN12, S100A13, TMPRSS13, SERTAD1, ZNF10, PDE7B, CEBPB, EPS8L1, CRIP1, KMT5A, ID4, HTRA3, ARHGAP29, SSH3, RP11-437B10.1,
ENDOU, MAGEC3, MUC15, DRC11, MARCHF7, KCNK5, COL16A1, HNRNPUL2, FYN, CRTC1, FAM43A, SMR3A, EPHB3, ZRANB2, CFI, KRT8P12, CRY1, CLDN4, IRF2BP2, PHF8, CLIP4, PABPC1L, CD24, TOMM20, SNX5,
TSHR, DUSP4, SPRY4, PTPN21, RBBP6, ITPR3, FGFRL1, NTRK2, ASAP2, BMP2, CYTH1, GNL1, S100A1, CNKSR1, TG, WEE1, MUC20P1, CPNE4, NLRP10, ISLR, IRF7, DUOXA1, FNBP1L, ST3GAL5, GRINA

Transcription factor: KLF5 (KLF transcription factor 5)
